Gene set: RNFT1-DT
Species: Homo sapiens
Database: Enrichr library lncHUB lncRNA Co-Expression
Set type: genes whose expression correlates most with the named gene across public RNA-seq samples
Resource: https://amp.pharm.mssm.edu/lnchub/

Genes (100):
ABCD3, ADAT1, AGGF1, AMZ2, ANKRD40, AP2B1, APPBP2, ARSG, ATF6, BLTP3B, BPTF, C17orf58, CCDC121, CCDC47, CLTC, COIL, COX11, CRNKL1, DCAF7, DCPH1, DDX42, DHX40, EAF1, ELMOD2, ERCC4,
FAM114A2, FNIP1, FPGT, FSIP1, FTSJ3, GATA3, GDPD1, GIN1, GMCL2, GNA13, GOSR1, GSTCD, HACD3, HEATR6, HEMK2, HHAT, IARS2, INTS2, IRX5, LRRIQ3, MBTPS2, MED13, METTL14, METTL2A, METTL6,
MFAP3, MKS1, MRPS23, MSH3, MTMR4, MTNAP1, NHERF1, NOL11, PANK3, PEX12, PEX19, PLEKHF2, PMS2, PNPO, PPM1D, PRKAR1A, PRLR, PSMD12, PTRH2, RAD17, RAD51C, RMND1, RNF14, RNFT1, RPS6KB1,
SMG8, SPOPL, STXBP4, SUPT4H1, TACO1, TBC1D9, TEX2, TLK2, TMEM135, TOB1, TOM1L1, TRAPPC11, TRIM37, TSGA13, TSNAX-DISC1, TUBD1, UEVLD, USP32, VEZF1, VMA12, WDR31, ZBTB41, ZKSCAN2, ZNF24, ZNF396
